Organism: Mus musculus (genes given as human orthologs)
Source: Harmonizome dataset Allen Brain Atlas Adult Mouse Brain Tissue Gene Expression Profiles
Set type: tissue
Association: gene-tissue associations by differential expression of gene across tissues
Measurement: gene expression by in situ hybridization

High expression (383):
WASF3, YES1, IGFALS, GABRR2, SLC12A5, CPLX3, UBQLN2, PDE3A, DYDC1, ADAM28, WDR73, ALX4, C2CD4C, CXXC4, STX3, TKTL2, ELP4, OTUB2, RUMY1, CTNNB1, PRKAG3, KRT36, NPNT, PKHD1, FBXL7,
OPLAH, ZNF467, RPL27, SLC27A3, ALOXE3, FAM162B, PIGC, RNF144A, SMC4, SAMD11, OR6N1, EDEM3, PRCP, FAM151B, LOC102723903, GABRR1, MORN2, MINPP1, EGFLAM, IGSF3, ELMOD2, TCEAL7, ABO, ANKK1, VEZF1,
KCND3, SP1, LAMC2, SHBG, CHRNA9, OR11A1, EPHB3, FSIP2, OR9A2, SRD5A1, CDCA3, OR1L6, IFNA4, TRIM6-TRIM34, ATP7B, GTF3A, ASIC4, NDUFA1, ANGPT4, EPHA10, STMND1, GALNT14, TIPE1, TRPM7, CASP8,
CIMIP4, ZNF462, POU3F2, OR4N5, ZFPM2, HAUS7, NUDT16L1, SOX14, CIITA, KRT39, ZNF804B, TMEM132C, KHDRBS2, NR1H3, CYP4A11, TBC1D25, TTC28, TEX11, HLF, GFOD2, KLHL28, IL2RA, PLAC8L1, RNF111, RAMP1,
ZNF780B, POFUT1, PPP2R3A, CCDC178, PHLDB2, P2RX2, GNA13, LYPD6, ZNF558, PLEKHN1, MAGEB18, ABCC4, HOATZ, SORCS1, FAT4, PREX2, CHRNA3, FITM1, KIRREL1, COL25A1, RPTN, EDEM2, DCPS, MGRN1, MRC1,
GML, SLC61A1, SHLD1, TMEM238, KRT71, COP1, SPECC1L, PI15, NUDT19, QRICH2, ALAS2, EIF2B1, CA5B, KLF2, OR6A2, LPXN, SPTBN4, AXIN2, ZNF566, KBTBD4, NR2C2, RHBDL1, OTOP2, PRG2, KAT2B,
MMP2, DIO1, C7, TBC1D21, CD3G, PRX, ARRDC5, ZC4H2, SGCG, OR1J1, THBS1, MZT1, SPAG5, SLC19A3, PAM, SMARCD3, ADAMTS9, ITGA7, CDH7, PIK3CB, CRYBB3, CPEB2, SYCP2, RFT1, ZFP41,
LRRK1, ITGA8, TIPRL, CCR7, KCTD14, TMEM106A, KLRG2, PAK4, TAF2, CDH19, NHERF4, YOD1, KIAA0040, KIF22, LHX9, CNTNAP2, HDAC10, NEU3, OR10P1, TRIM10, FNDC4, ZNF778, FSIP1, MAP2K2, SMC1A,
MYBPHL, PCDHA9, MAMDC2, PRSS27, RORB, OR51E1, MYOCD, TUT4, OR1B1, OR6S1, PCDHA7, FBXO24, SLC13A3, PTPMT1, S100A6, C17orf75, KCND1, TBX22, DDO, MARCHF4, ADAP2, CAVIN1, RPP25, MAB21L4, LITAF,
THBD, FGF8, CDHR1, JPH2, RAD51D, TLCD2, CATSPERD, SLC6A20, CABCOCO1, NEUROG2, EDN1, UBL4B, MST1R, IFNG, CDKN2AIP, OR52H1, LYZ, CFLAR, BNC2, STAT5A, LY86, ACER3, SLC5A12, TMEM106B, DEPDC1,
ADCY8, INTS12, ARHGAP29, KRTAP15-1, OR3A3, LIMS1, LRRC72, POLR3B, CDNF, ASRGL1, SMAD6, OR13J1, DESI2, CCDC89, KLF15, TOM1L1, PLGRKT, CYTH4, SERPINA11, MEI4, ZKSCAN2, PCED1B, RTKN2, PLA2G1B, RAB33A,
CCDC51, WWTR1, MYNN, MAN2C1, LATS1, CCR8, TNFRSF11A, MYOC, SMARCA4, ASGR2, GORASP1, SEMA4C, LRP1, PLA2G4B, PGGT1B, SMO, SNTG1, ZSCAN5B, TMEM247, TRAPPC12, HNRNPH3, PGC, PATL2, CACNA2D4, C1orf53,
CXorf66, AREG, C5AR2, KRT40, ZBTB35, CGAS, THSD7B, RFX4, PDCD4, GALNTL6, MDGA2, UGT2B7, RIPK1, FLJ22184, LRRC3C, DZIP3, HP, GPR18, CDK2, ZNF692, CLCN7, FXN, GNA12, DENND5B, RBPMS,
GALE, PISD, S100A8, IL17D, FPGT, HNRNPU, CCNL1, ZNF354C, C4orf36, KCNN4, SIN3A, CCL25, KRT6B, KRT31, PCDHGC4, RDM1, TXNDC16, ZC3H12D, WDR62, EQTN, MAB21L1, RPTOR, IL40, TCP11X2, MIB2,
KDM4D, ARNT, NAP1L3, SERPINB7, UBE2D1, SLC22A25, PTPN13, PPEF1, NEURL2, TOE1, PCDHB15, TTC36, RUNDC3B, LINGO2, SACK1G, PCDH18, TXLNG, DNAJC5B, CD69, KIF9, SLC14A2, ITM2A, CHRNB3, C1orf198, SEPHS1,
BMP5, PIM3, PHF7, MALT1, PITX1, CHCHD4, HLA-A, ABCA12

Low expression (637):
AGFG2, SMG5, MAPKAP1, MRPL32, PAICS, ZFAND5, CHCHD5, GLS, DPH7, NFE2L2, TMEM39B, FASTKD4, LRRIQ4, AKAP8, APOL6, BID, TTC12, IFT52, UPP2, CLPTM1L, CD8B, MCRS1, MYBPC3, METTL6, MEP1A,
ABCD4, ZFP42, WNT4, FOXI1, THOP1, USP16, ABHD2, VPS54, COL4A2, ZNF654, NAA16, MNX1, GGT1, GPR84, DNAJA4, SPRYD4, GPR35, CHCHD6, CRTC2, NAPEPLD, PRR15L, RALA, VIL1, RWDD2B, EGF,
EPS15L1, KLHL15, OMA1, C19orf47, LCMT1, ZBED5, BUB1, SUV39H2, CHST9, CIAO2A, TP53INP1, TRMT6, GNAZ, WDHD1, SLC26A8, FRZB, RABL2A, USP48, DYNLT4, RETREG1, PLET1, PTGER2, VPS72, DHRS7, RUNX1,
TEX261, CDC42BPG, SYT4, RBM11, RNPS1, ZBTB48, ENO4, SLC40A1, NEUROD1, ZNF362, ACADS, MARVELD2, TMA16, AMDHD2, PRELID3B, USO1, LHX4, NCSTN, LINS1, MICAL2, GPR65, EARS2, THRA, XRCC6, UBXN11,
KCNH3, SNRNP27, DPM3, NUCB2, CRH, GLO1, POLR2B, HSD3B7, MYPN, RNF128, L2HGDH, TMEM9B, ENOX2, BFAR, AADAC, MIA, RPS6KB1, NUF2, SLC33A1, ASCC3, LARP1, BHLHA15, C3orf52, TFPI2, MLF1,
DHCR7, ISLR2, P3H1, MRPS12, LMAN2L, DDAH2, ABHD5, ASCC2, ADI1, DNAJC16, UBE2G2, CASS4, C1QTNF6, CCDC137, CRHR2, SERP1, NSMCE1, PLBD1, GTF2H2, PLIN1, APOM, FBLN7, NT5DC2, ANKMY2, IKZF3,
DNASE1L3, FBXO8, PNPO, AIMP2, COPB2, FOXB1, GDPD3, SNX8, KRTCAP2, WNT3, WDSUB1, ZNF595, LAT, CDCA7, OS9, EMC6, CISD2, GCC2, MAPRE1, AKR1B10, ING5, DHRS11, MCTP1, MPEG1, ODF2L,
CFAP418, FHAD1, CEP68, LIAS, WBP4, GRIN3B, PAX8, PTPN7, TOR1A, SLC41A3, GNPDA1, NLRP5, THUMPD1, POC5, COMTD1, SLC4A8, TERF1, HOOK3, EFCAB7, ADM, SYCE1, SERPINB13, YAP1, SFRP2, APH1A,
TM7SF3, CDA, CLIC5, SLC10A7, B3GNT8, ZSCAN20, FZD4, MGAT4A, OSGIN1, ZNF691, NELFE, PEX5, FOXD3, COQ8B, IPO13, P2RX3, TRAPPC2L, DAPK2, TEKT3, SLC5A2, C3orf38, FEM1A, ELOVL7, HDC, SAMD4B,
FAM162A, HLCS, PIP5K1B, BAG2, ERICH6, LYZL1, RMND5B, MRPS28, EIF2S1, TBXAS1, ZNF488, CRADD, MRPL52, GPC6, ETAA1, PCDH17, GDAP2, NUP43, APOC2, ACVR1C, CWC25, PCDHB14, NKAIN2, C14orf180, ZNF394,
KIF12, IRF6, LMBRD1, ERCC4, EGR4, ZHX3, EMG1, RDH12, SMIM8, COMT, G3BP1, LAD1, PGLYRP3, TSHR, TAS2R46, WNT7B, IL17B, MYO5B, E4F1, MARCO, CFAP68, F2, GTF3C2, SUMO3, YTHDF2,
ELF2, ACTN4, CD3E, ZNF226, CARM1, SMYD4, KRAS, GASK1A, MRPS2, TRIM25, ARF3, MELTF, SRBD1, IMPA2, MYBPC2, KPNA3, PTGR2, ALDH1L2, CNOT1, P4HA2, WIF1, TRMT10C, TTLL12, CRB1, ABCB11,
TRHR, SELL, GABRP, MKRN1, NBR1, WNT7A, IL1A, RPS13, INHBA, UNC119, NGFR, PLA2G2C, MAPK12, PHOSPHO2, SLC45A3, ESR1, ALK, FGD3, PARP9, ZNF551, DENND10, C19orf25, OLFML2B, ADAM7, CPLX4,
HAUS8, LAP3, MRPL30, GLB1L2, NUDT21, PNRC2, TFF3, RNF139, SMIM20, CCL19, GJB5, JMJD8, RIOX2, CCRL2, DLX1, WEE2, FAM178B, TFAP2A, NDFIP2, SH3BP5, TFPT, UGT1A3, RPP21, MRPL46, AQP9,
POMGNT2, MED8, SLC25A35, RPS19, ENTPD8, CASK, GREM2, CPB2, TSPAN4, SVBP, HEPACAM, RADIL, MTF2, CLDN8, TDRD6, MTHFD1L, NVL, GIN1, RPS6KL1, EIF4A3, PHOX2B, ZFAND2B, TCAIM, ADAMTS19, PROZ,
SYT6, ZSCAN21, C1orf116, SLC17A2, LGALS8, ZBTB7C, GMPS, TMED1, POPDC3, CGRRF1, GTF2H4, KTI12, ST6GALNAC4, TNK1, PFKFB2, SH3BP5L, HAX1, ADCK1, MVD, BLOC1S1, RPH3AL, CS, ELK1, ERCC3, COL4A4,
FGF21, PRKCI, TAS1R2, TMEM237, RAB3B, CDH16, LMO7, NOL11, AP1AR, TRIM27, CDC34, ZKSCAN8, NSUN4, RNF224, NEGR1, WNT3A, CDKN2D, DNAH2, ENTPD5, AFF3, SEPTIN14, RCSD1, CXCL10, PEX14, TPO,
AURKB, PELI3, STXBP2, SLC38A7, GNS, CCND2, RCHY1, NAB1, HPGDS, STC2, ADAMTS20, ERMP1, ACCS, FBLIM1, CLN3, GLMP, FGD2, IL15RA, TMEM248, TIMM10B, CUTC, IFT70A, ZNF410, MACIR, ARL4A,
TMEM79, ATG2A, NFU1, NDUFAF1, PPOX, BNIP1, RNF167, KGD4, ATG4A, TBC1D9, BAHCC1, TBX20, TMC1, WIZ, GPR101, APPBP2, UBE2A, POLR3C, SERPINA3, ZMAT5, SHQ1, RNF138, OTX1, LRRC42, RNF115,
VPS16, ITGB1BP1, TMEM140, TMEM53, TRARG1, GET1, HINFP, SLAMF7, NMB, SLCO1A2, GNG4, ARMH4, DLK1, LRRN2, SOX5, FAAP100, TPP2, FIS1, NFKBIE, PRMT3, MCEE, MBD3L1, NUDT1, MASP2, UBE2Q1,
SLC2A4, ADRM1, ACOT8, LRRC43, FIMP1, UGT2B28, REXO2, CA12, TPP1, CD163, ATIC, MAGEH1, RAB39B, TBC1D14, GPATCH1, TMEM128, DGKE, CALN1, LDHD, FRG1, DNAJB4, NCOA4, CDRT4, MYOZ1, TMEM101,
SETD5, PHF6, ABHD3, EMILIN2, VAT1, ISL1, KCTD5, LCLAT1, VKORC1L1, C1QTNF7, RYR1, TSR3, CEP41, CMTM7, DSG2, LIG1, ATG10, GET4, SEMA5B, ZC3H8, SLC13A1, PRR5, CHRNA1, TMEM87A, KLHL25,
LMX1B, NAA60, GTF3C5, PIK3AP1, ENSA, OSBPL6, SDK1, TIMM50, PDGFA, RCC1L, RBBP6, CFAP77, MRGPRD, JKAMP, SWI5, TADA2A, NEIL2, FABP5, HES3, HCRT, ARF6, LRMDA, AIF1L, CRABP1, SLC29A1,
LTO1, ACACA, CREB1, MISP, FSCN2, TAP2, TMED4, FGL2, ISG20L2, DSC2, ERLEC1, GCH1, TIMM17A, PRC1, N4BP2L1, GSS, MRPL12, ALS2, EFHD1, EXOSC6, MEPCE, TRMT5, GFRA3, CBY3, CLTB,
HS3ST1, TFF1, NPHS2, PLPPR5, ACOXL, ENKD1, MPND, ZDHHC13, BIRC5, PCMTD1, SLC6A3, ARHGDIA, SPATA7, PFDN2, PAOX, EPX, ZBTB14, CETN2, C21orf91, SYNCRIP, GRPEL2, LRIT2, GALR2, DEPP1, ABRACL,
GNPNAT1, XXYLT1, DACH2, KDELR2, CAPN9, CCDC146, ORAI1, CD300LB, TUT7, TCF21, NHLRC3, YBEY

Gene set: optic fiber layer of SC
